Curated Gene Ontology annotations of one organism
Evidence codes: EXP inferred from experiment; ISS sequence or structural similarity

negative regulation of ferroptosis (biological process, GO:0110076)
- P85837 (Ferritin, heavy subunit): involved in, ISS

ferroxidase activity (molecular function, GO:0004322)
- P85837: enables, EXP PMID:18625196
- P85835 (Ferritin, middle subunit): enables, EXP PMID:18625196

Organism: Trematomus newnesi
